# response to nickel cation

Organism: Danio rerio
Source: Gene Ontology annotations
Aspect: biological process
Evidence codes: IGI genetic interaction

Any process that results in a change in state or activity of a cell or an organism (in terms of movement, secretion, enzyme production, gene expression, etc.) as a result of a nickel cation stimulus.

Genes annotated directly (3):
- tlr4ba (toll-like receptor 4b, duplicate a): acts upstream of or within, IGI with ZFIN:ZDB-CRISPR-260116-4, ZFIN:ZDB-CRISPR-260116-5, ZFIN:ZDB-CRISPR-260116-6 PMID:41383593
- tlr4bb (toll-like receptor 4b, duplicate b): acts upstream of or within, IGI with ZFIN:ZDB-CRISPR-260116-4, ZFIN:ZDB-CRISPR-260116-5, ZFIN:ZDB-CRISPR-260116-6 PMID:41383593
- tlr4al (toll-like receptor 4a, like): acts upstream of or within, IGI with ZFIN:ZDB-CRISPR-260116-4, ZFIN:ZDB-CRISPR-260116-5, ZFIN:ZDB-CRISPR-260116-6 PMID:41383593

Identifier: GO:0010045
Synonyms: response to nickel
Parent terms: is a response to metal ion
